microRNA set: adhesion of symbiont to host (GO:0044406)
Species: Rattus norvegicus
Database: miEAA, GO Annotations indirect mature

microRNAs (5):
- rno-miR-221-5p
- rno-miR-1-3p
- rno-miR-125a-5p
- rno-miR-455-5p
- rno-miR-125a-3p
